Relations of Homo sapiens KIFC3 in curated interaction databases, through Pathway Commons

KIFC3 interacts with ABI2 (IntAct/BioGRID) [PMID 25416956, 29892012, 32296183]; ABI3 (IntAct/BioGRID) [PMID 32296183]; AIFM1 (DIP) [PMID 25799061]; AIRIM (IntAct/BioGRID) [PMID 21516116, 25416956, 32296183]; ANKRD23 (IntAct/BioGRID) [PMID 32296183]; ANLN (BioGRID) [PMID 31586073]; ANXA13 (HPRD) [PMID 11581287]; APEX1 (BioGRID) [PMID 28986522]; APP (BioGRID) [PMID 21832049]; APPL2 (IntAct/BioGRID) [PMID 32296183]; ARNT2 (IntAct/BioGRID) [PMID 24722188]; ATF2 (IntAct/BioGRID) [PMID 25416956, 32296183]; AURKB (BioGRID) [PMID 31586073]; AXIN2 (IntAct/BioGRID) [PMID 32296183]; BARD1 (IntAct/BioGRID) [PMID 32296183]; BCL6 (IntAct/BioGRID) [PMID 25416956]; BEGAIN (IntAct/BioGRID) [PMID 32296183]; BFSP1 (IntAct/BioGRID) [PMID 32296183]; BYSL (IntAct/BioGRID) [PMID 30886144, 32296183]; C2CD6 (IntAct/BioGRID) [PMID 32296183]; CARD9 (IntAct/BioGRID) [PMID 32296183]; CBFA2T2 (IntAct/BioGRID) [PMID 32296183]; CBX8 (IntAct/BioGRID) [PMID 25416956, 32296183]; CBY2 (IntAct/BioGRID) [PMID 25416956, 32296183]; CC2D1B (IntAct/BioGRID) [PMID 26496610].
KIFC3 interacts with CCDC102B (IntAct/BioGRID) [PMID 25416956]; CCDC136 (IntAct/BioGRID) [PMID 25416956]; CCDC14 (IntAct/BioGRID) [PMID 26496610]; CCDC146 (IntAct/BioGRID) [PMID 32296183]; CCDC187 (BioGRID) [PMID 32296183]; CCDC198 (IntAct/BioGRID) [PMID 32296183]; CCDC28A (IntAct/BioGRID) [PMID 25416956]; CCDC33 (BioGRID) [PMID 25416956]; CCHCR1 (IntAct/BioGRID) [PMID 30886144, 32296183]; CCND3 (IntAct/BioGRID) [PMID 32296183]; CDC37 (IntAct/BioGRID) [PMID 32296183]; CDC42 (IntAct/BioGRID) [PMID 26496610]; CDH1 (IntAct) [PMID 19041755]; CDK18 (IntAct/BioGRID) [PMID 25416956]; CDKN1A (IntAct/BioGRID) [PMID 32296183]; CDR2 (IntAct/BioGRID) [PMID 25416956, 32296183]; CEP170 (IntAct/BioGRID) [PMID 26186194, 26496610, 28514442]; CEP170P1 (IntAct/BioGRID) [PMID 20360068, 25416956, 26496610, 33961781]; CEP43 (IntAct/BioGRID) [PMID 26496610]; CEP55 (IntAct/BioGRID) [PMID 25416956, 32296183]; CEP57L1 (IntAct/BioGRID) [PMID 25416956]; CEP70 (IntAct) [PMID 30886144]; CHMP4B (BioGRID) [PMID 31586073]; CLIP4 (IntAct/BioGRID) [PMID 25416956, 32296183]; COG3 (IntAct/BioGRID) [PMID 32296183].
KIFC3 interacts with COG7 (IntAct/BioGRID) [PMID 26871637, 32296183]; CREB5 (IntAct/BioGRID) [PMID 25416956, 32296183]; CTTN (IntAct/BioGRID) [PMID 26496610]; CWF19L2 (IntAct/BioGRID) [PMID 32296183]; CYTH4 (BioGRID) [PMID 25416956]; DCAF1 (IntAct/BioGRID) [PMID 26496610]; DCTN2 (IntAct/BioGRID) [PMID 25416956, 32296183]; DCX (IntAct/BioGRID) [PMID 25416956]; DEUP1 (IntAct/BioGRID) [PMID 25416956, 32296183]; DISC1 (IntAct/BioGRID) [PMID 32296183]; DSCAM (IntAct) [PMID 35914814]; DTNBP1 (IntAct/BioGRID) [PMID 25416956]; ECT2 (BioGRID) [PMID 31586073]; EIF3D (IntAct/BioGRID) [PMID 32296183]; ENKD1 (IntAct/BioGRID) [PMID 32296183]; ESR2 (BioGRID) [PMID 29509190]; ESRRG (IntAct/BioGRID) [PMID 25416956]; EXOC5 (IntAct/BioGRID) [PMID 32296183]; EXOC7 (IntAct/BioGRID) [PMID 32296183]; EXOC8 (IntAct/BioGRID) [PMID 32296183]; FAM124A (IntAct/BioGRID) [PMID 25416956]; FAM161A (IntAct/BioGRID) [PMID 30886144, 32296183]; FAM90A1 (IntAct/BioGRID) [PMID 32296183]; FANCL (IntAct/BioGRID) [PMID 25416956, 32296183]; FANCM (IntAct/BioGRID) [PMID 26496610].
KIFC3 interacts with FBXO7 (BioGRID) [PMID 27503909]; FCHSD2 (IntAct/BioGRID) [PMID 25416956]; FEM1A (IntAct/BioGRID) [PMID 32296183]; FGFR3 (IntAct) [PMID 32814053]; FLYWCH1 (IntAct/BioGRID) [PMID 32296183]; FOSL1 (IntAct/BioGRID) [PMID 32296183]; GADD45GIP1 (IntAct/BioGRID) [PMID 32296183]; GAN (BioGRID) [PMID 26460568]; GEM (IntAct/BioGRID) [PMID 32296183]; GFAP (IntAct) [PMID 32814053]; GIGYF1 (IntAct/BioGRID) [PMID 32296183]; GMCL1 (IntAct/BioGRID) [PMID 25416956, 32296183]; GOLGA1 (IntAct/BioGRID) [PMID 32296183]; GOLGA2 (IntAct/BioGRID) [PMID 25416956, 32296183]; GORASP2 (IntAct/BioGRID) [PMID 25416956, 32296183]; HAUS1 (IntAct/BioGRID) [PMID 25416956]; HERC2 (IntAct/BioGRID) [PMID 26496610]; HMG20A (IntAct/BioGRID) [PMID 32296183]; HOMEZ (BioGRID) [PMID 32296183]; HRAS (IntAct) [PMID 32814053]; HSBP1 (IntAct/BioGRID) [PMID 25416956, 32296183]; HSF2BP (IntAct/BioGRID) [PMID 32296183]; ICA1L (IntAct/BioGRID) [PMID 25416956]; IGFN1 (IntAct/BioGRID) [PMID 32296183]; IHO1 (IntAct/BioGRID) [PMID 32296183].
KIFC3 interacts with IKZF3 (IntAct/BioGRID) [PMID 32296183]; IL16 (IntAct/BioGRID) [PMID 32296183]; IQUB (IntAct/BioGRID) [PMID 32296183]; ITGB3BP (IntAct/BioGRID) [PMID 25416956, 32296183]; KANK2 (IntAct/BioGRID) [PMID 32296183]; KANSL1 (IntAct/BioGRID) [PMID 25416956, 31515488]; KATNB1 (IntAct) [PMID 26929214]; KDM1A (IntAct/BioGRID) [PMID 23455924, 32296183]; KIAA0753 (IntAct/BioGRID) [PMID 32296183]; KIF14 (BioGRID) [PMID 31586073]; KIF20A (BioGRID) [PMID 31586073]; KIF23 (BioGRID) [PMID 31586073]; KLF11 (IntAct) [PMID 32814053]; KLHL13 (IntAct/BioGRID) [PMID 26496610]; KRT14 (IntAct/BioGRID) [PMID 32296183]; KRT15 (IntAct/BioGRID) [PMID 25416956, 32296183]; KRT16 (IntAct/BioGRID) [PMID 32296183]; KRT18 (IntAct/BioGRID) [PMID 32296183]; KRT19 (IntAct/BioGRID) [PMID 25416956]; KRT26 (IntAct/BioGRID) [PMID 32296183]; KRT3 (IntAct/BioGRID) [PMID 32296183]; KRT31 (IntAct/BioGRID) [PMID 25416956, 32296183]; KRT32 (IntAct/BioGRID) [PMID 32296183]; KRT35 (IntAct/BioGRID) [PMID 32296183]; KRT38 (IntAct/BioGRID) [PMID 32296183].
KIFC3 interacts with KRT40 (IntAct/BioGRID) [PMID 25416956]; KRT5 (IntAct/BioGRID) [PMID 25416956, 32296183]; KRT6A (IntAct/BioGRID) [PMID 25416956, 25910212, 32296183]; KRT6B (IntAct/BioGRID) [PMID 25416956, 32296183]; KRT6C (IntAct/BioGRID) [PMID 25416956, 32296183]; KRT75 (IntAct/BioGRID) [PMID 32296183]; KRT76 (IntAct/BioGRID) [PMID 32296183]; KRTAP19-5 (IntAct/BioGRID) [PMID 32296183]; KRTAP19-6 (IntAct/BioGRID) [PMID 32296183]; LBX1 (IntAct/BioGRID) [PMID 32296183]; LENG1 (IntAct/BioGRID) [PMID 25416956, 32296183]; LIN37 (IntAct/BioGRID) [PMID 25416956]; LMNB1 (DIP) [PMID 25799061]; LMO2 (IntAct) [PMID 30886144]; LNX1 (IntAct/BioGRID) [PMID 32296183]; LZTS1 (IntAct/BioGRID) [PMID 32296183]; LZTS2 (IntAct/BioGRID) [PMID 25416956, 32296183]; MAD1L1 (IntAct) [PMID 36357673]; MAP3K3 (IntAct/BioGRID) [PMID 26496610]; MBD3L1 (IntAct/BioGRID) [PMID 32296183]; MCC (IntAct/BioGRID) [PMID 32296183]; MCM3AP (IntAct/BioGRID) [PMID 26496610]; MCM7 (IntAct/BioGRID) [PMID 25416956]; MED4 (IntAct/BioGRID) [PMID 25416956, 32296183]; MEOX2 (IntAct) [PMID 30886144].
KIFC3 interacts with MFAP1 (IntAct/BioGRID) [PMID 25416956, 32296183]; MID2 (IntAct/BioGRID) [PMID 25416956, 32296183]; MKRN3 (IntAct/BioGRID) [PMID 32296183]; MOS (IntAct/BioGRID) [PMID 25416956]; MRFAP1 (IntAct/BioGRID) [PMID 32296183]; MTUS2 (IntAct/BioGRID) [PMID 30886144, 32296183]; MYO15B (BioGRID) [PMID 32296183]; NAB2 (IntAct/BioGRID) [PMID 32296183]; NCOA4 (IntAct/BioGRID) [PMID 26496610]; NDC80 (IntAct/BioGRID) [PMID 32296183]; NDEL1 (IntAct/BioGRID) [PMID 25416956]; NEBL (IntAct/BioGRID) [PMID 32296183]; NECAB2 (IntAct/BioGRID) [PMID 25416956, 32296183]; NEDD4 (BioGRID) [PMID 19953087]; NEDD4L (BioGRID) [PMID 19953087]; NEFL (IntAct/BioGRID) [PMID 25416956, 26871637]; NHS (IntAct/BioGRID) [PMID 26496610]; NSMF (IntAct/BioGRID) [PMID 32296183]; NUP62 (IntAct/BioGRID) [PMID 25416956]; OFD1 (IntAct/BioGRID) [PMID 26496610]; OSBPL5 (IntAct/BioGRID) [PMID 26496610]; PFDN6 (IntAct/BioGRID) [PMID 32296183]; PHC2 (IntAct/BioGRID) [PMID 25416956]; PIAS2 (IntAct/BioGRID) [PMID 32296183]; PIBF1 (BioGRID) [PMID 32296183].
KIFC3 interacts with PIN1 (IntAct/BioGRID) [PMID 32296183]; PLEKHA7 (IntAct) [PMID 19041755]; PNMA5 (IntAct/BioGRID) [PMID 32296183]; PPP1R13B (IntAct/BioGRID) [PMID 32296183]; PPP1R18 (IntAct) [PMID 30886144]; PRDM6 (IntAct/BioGRID) [PMID 32296183]; PRKAA2 (IntAct/BioGRID) [PMID 21516116, 25416956]; PRPF18 (IntAct/BioGRID) [PMID 32296183]; PRPF31 (IntAct/BioGRID) [PMID 32296183]; PRPH (IntAct/BioGRID) [PMID 32296183]; PSMB1 (IntAct/BioGRID) [PMID 25416956, 31515488, 32296183]; RABIF (IntAct/BioGRID) [PMID 32296183]; RAD51D (IntAct/BioGRID) [PMID 25416956, 25910212, 31515488, 32296183]; RAD54L2 (IntAct/BioGRID) [PMID 32296183]; RBM41 (IntAct/BioGRID) [PMID 32296183]; RIGI (BioGRID) [PMID 32513696]; RNF41 (IntAct/BioGRID) [PMID 26496610]; RSPH14 (IntAct/BioGRID) [PMID 25416956, 32296183]; RUNX1T1 (IntAct/BioGRID) [PMID 32296183]; SCEL (IntAct/BioGRID) [PMID 25416956]; SCNM1 (IntAct/BioGRID) [PMID 32296183]; SCOC (IntAct/BioGRID) [PMID 32296183]; SDCBP (IntAct) [PMID 30886144]; SHISA6 (IntAct/BioGRID) [PMID 32296183]; SIAH1 (IntAct/BioGRID) [PMID 25416956].
KIFC3 interacts with SMARCE1 (IntAct/BioGRID) [PMID 21516116, 25416956]; SNAP29 (IntAct/DIP/BioGRID) [PMID 21988832, 25799061]; SORBS3 (IntAct/BioGRID) [PMID 32296183]; SOX30 (IntAct/BioGRID) [PMID 21988832]; SOX5 (IntAct/BioGRID) [PMID 25416956, 32296183]; SPATA2 (IntAct/BioGRID) [PMID 32296183]; SPATC1L (IntAct/BioGRID) [PMID 32296183]; SSX2IP (IntAct/BioGRID) [PMID 32296183]; STMN3 (IntAct/BioGRID) [PMID 32296183]; STX11 (IntAct/BioGRID) [PMID 30886144, 32296183]; STX1A (IntAct/BioGRID) [PMID 32296183]; SVIL (BioGRID) [PMID 20309963]; SYCE1 (IntAct/BioGRID) [PMID 25416956]; SYCE2 (IntAct/BioGRID) [PMID 32296183]; SYCE3 (IntAct/BioGRID) [PMID 28514442, 33961781]; SYT6 (IntAct/BioGRID) [PMID 32296183]; SYTL4 (IntAct/BioGRID) [PMID 32296183]; TASOR2 (IntAct/BioGRID) [PMID 32296183]; TBC1D22B (IntAct/BioGRID) [PMID 32296183]; TCEANC (IntAct/BioGRID) [PMID 25416956]; TFIP11 (IntAct/BioGRID) [PMID 30886144, 32296183]; TFRC (DIP) [PMID 25799061]; TLE5 (IntAct/BioGRID) [PMID 25416956, 32296183]; TNIP1 (IntAct/BioGRID) [PMID 25416956, 32296183]; TNNI1 (IntAct/BioGRID) [PMID 32296183].
KIFC3 interacts with TOP3B (BioGRID) [PMID 35748872]; TPM3 (BioGRID) [PMID 25416956]; TRAF2 (IntAct/BioGRID) [PMID 25416956, 32296183]; TRIM14 (IntAct/BioGRID) [PMID 32296183]; TRIM23 (IntAct/BioGRID) [PMID 25416956]; TRIM27 (IntAct/BioGRID) [PMID 25416956]; TRIM41 (IntAct/BioGRID) [PMID 25416956]; TRIM54 (IntAct/BioGRID) [PMID 25416956, 32296183]; TSG101 (IntAct/BioGRID) [PMID 25416956]; TSGA10 (IntAct) [PMID 30886144]; TSGA10IP (IntAct/BioGRID) [PMID 32296183]; TSR2 (IntAct/BioGRID) [PMID 25416956, 32296183]; TXNL4A (IntAct/BioGRID) [PMID 26496610]; USH1G (IntAct/BioGRID) [PMID 32296183]; USP2 (IntAct/BioGRID) [PMID 25416956, 32296183]; USP47 (BioGRID) [PMID 25253721]; VIM (IntAct/BioGRID) [PMID 32296183]; VPS50 (DIP) [PMID 25799061]; VPS51 (IntAct/DIP) [PMID 25799061]; VPS52 (IntAct/DIP/BioGRID) [PMID 25799061, 32296183]; VPS53 (DIP) [PMID 25799061]; VPS54 (DIP) [PMID 25799061]; WASF3 (IntAct/BioGRID) [PMID 32296183]; WDR62 (IntAct/BioGRID) [PMID 26496610]; ZBED1 (IntAct/BioGRID) [PMID 32296183].
KIFC3 interacts with ZBTB16 (IntAct/BioGRID) [PMID 32296183]; ZBTB5 (IntAct/BioGRID) [PMID 26496610]; ZBTB8A (IntAct/BioGRID) [PMID 25416956, 32296183]; ZGPAT (IntAct/BioGRID) [PMID 21516116, 25416956, 26871637, 32296183]; ZNF180 (IntAct/BioGRID) [PMID 25416956, 32296183]; ZNF20 (IntAct/BioGRID) [PMID 25416956, 32296183]; ZNF250 (IntAct/BioGRID) [PMID 32296183]; ZNF417 (IntAct/BioGRID) [PMID 32296183]; ZNF446 (IntAct/BioGRID) [PMID 32296183]; ZNF572 (IntAct/BioGRID) [PMID 25416956, 32296183]; ZNF655 (IntAct/BioGRID) [PMID 25416956, 32296183]; ZNF688 (BioGRID) [PMID 26871637]; ZNF774 (IntAct/BioGRID) [PMID 32296183]; ZNF785 (IntAct/BioGRID) [PMID 26871637, 32296183]; ZNF835 (IntAct/BioGRID) [PMID 32296183]; ZRANB1 (IntAct/BioGRID) [PMID 32296183]; ZWINT (IntAct/BioGRID) [PMID 26496610].